peroxisomal biogenesis disorder
Homo sapiens, Rat Genome Database disease ontology annotations

A peroxisomal biogenesis disorder that has material basis in defects in PEX genes.

Identifier: DOID:0080377
Synonyms: peroxisome biogenesis disorders
Parent terms: is a peroxisomal disease
Child terms with annotated genes: peroxisome biogenesis disorder 2A (1); peroxisome biogenesis disorder 3A (1); peroxisome biogenesis disorder 4A (5); peroxisome biogenesis disorder 5A (1); peroxisome biogenesis disorder 6A (1); peroxisome biogenesis disorder 7A (1); peroxisome biogenesis disorder 8A (2); peroxisome biogenesis disorder 10A (1); peroxisome biogenesis disorder 11A (1); peroxisome biogenesis disorder 12A (1); peroxisome biogenesis disorder 13A (1); peroxisome biogenesis disorder 2B (1); Heimler syndrome 1 (4); Heimler syndrome 2 (1); peroxisome biogenesis disorder 1B (1); peroxisome biogenesis disorder 3B (2); peroxisome biogenesis disorder 4B (1); peroxisome biogenesis disorder 5B (1); peroxisome biogenesis disorder 6B (1); peroxisome biogenesis disorder 7B (1); peroxisome biogenesis disorder 8B (2); peroxisome biogenesis disorder 9B (1); peroxisome biogenesis disorder 11B (1); peroxisome biogenesis disorder 10B (1); Peroxisome Biogenesis Disorder, Complementation Group 14 (1); Peroxisome Biogenesis Disorder, Complementation Group K (1); Peroxisome Biogenesis Disorder, Complementation Group 7 (1); Zellweger syndrome (31)
Evidence codes: EXP inferred from experiment; IAGP association of genotype and phenotype

Genes annotated directly (12):
- PEX3 (peroxisomal biogenesis factor 3): EXP from CTD PMID:10942428
- PEX13 (peroxisomal biogenesis factor 13): EXP from CTD PMID:10332040
- PEX1 (peroxisomal biogenesis factor 1): EXP from CTD PMID:9398847
- PEX6 (peroxisomal biogenesis factor 6): EXP from CTD PMID:10408779
- PEX10 (peroxisomal biogenesis factor 10): EXP from CTD PMID:10862081
- PEX5 (peroxisomal biogenesis factor 5): IAGP from ClinVar PMID:25741868
- PEX16 (peroxisomal biogenesis factor 16): EXP from CTD PMID:11890679
- PEX19 (peroxisomal biogenesis factor 19): EXP from CTD PMID:20683989
- PEX26 (peroxisomal biogenesis factor 26): EXP from CTD PMID:12851857
- PEX2 (peroxisomal biogenesis factor 2): EXP from CTD PMID:10528859
- PEX12 (peroxisomal biogenesis factor 12): EXP from CTD PMID:9090384
- PEX14 (peroxisomal biogenesis factor 14): EXP from CTD PMID:15146459

Further genes annotated to more specific terms (21):
ABCC10, ABCD3, CFI, CYP27A1, FRS3, GATAD1, HSD17B4, IL2, LOC129998796, MAD2L1BP, MMUT, MRPS10, NR5A1, PEX11B, PEX7, PFKM, PHYH, POLH, PPP2R5D, SCP2, TREM2
